Set: Vermal regions
Species: Mus musculus
Database: Enrichr library Allen Brain Atlas
Set type: genes expressed above or below the brain average in a brain structure
Resource: http://www.brain-map.org/

Up-regulated or higher (301):
Krt27 Ro60 Pkp3 Hes3 LOC100507656 Opn3 Fzd4 Slc20a2 Gpr37l1 Col18a1 Sytl3 Rprd1b Rgl3 Arhgap5 Vim Zkscan14 Akt2 Plxdc1 Grid2 Ly75 Them4 C3ORF58 Cadm3 Ntn1 Trpc3
Cxcl14 Odf2 ZNF799 Npas3 Zfp687 Dap Smarcd2 Lrp8 Strn3 Asph Cep295nl Mrpl9 Dck Nwd1 Cdh15 Fam78b Grm4 Gng13 Jup Wiz Creg1 Fgd3 Pcgf2 Nkain4 Tjp2
Slc46a1 Btg1 Neurod1 Stap2 B3galnt2 Mcc Ltbp2 Pex13 Cxcr1 Zdhhc14 Rfx4 Pitpnm1 Spry3 Lrch1 Hdac8 C2ORF54 Card6 Cherp Sult6b1 Grin2c Lrig1 Stk17b Gm2a Ptprm MRGPRX4
Dnm3 Tex261 Mybpc3 Prdm16 Dao Dkk4 Ttll5 Cep72 St3gal2 Mpeg1 Elovl2 Nexn Aqp4 Slc25a18 Rcor2 Dipk1c Itpripl2 Hsd11b1 Aff1 Snrnp200 Hif3a Alpk2 Tst Snrk Tmem41a
Arhgef26 Arap1 Fam107a Gpr180 Pde5a KIAA2026 Cnksr3 Abcd3 Fgf7 Zic1 Dytn Metrn Pcsk6 Cdkn1b Svil Slc35c1 Htr1b Reln Gpr63 Exph5 Foxk2 Pcdhgc3 Prss57 Serpinh1 Cep76
Tnc Pigg Cbln3 Slc9a3 Hopx Pnma3 Dgkd Heatr5a Il16 Gdf10 Lcat Tril Myorg Chd7 Erc1 Ebf1 Psd2 Tbx3 Kcnt1 Rhod Catsper1 Slc4a4 Prag1 Rps6ka1 Cyth3
Syne2 Cbll1 Rdh11 Pepd Fam107b Kit KIAA1377 Dusp10 Slc1a6 Radil Shisa6 Slc35d1 Cep120 Polr3k Pcdhga2 Bcar1 Icmt Dnali1 Pax6 Mex3c Zbtb46 Wnt3 Rnf19b En2 Sfxn5
Lhx1 Adgrg6 Kcnk1 Slc9a5 Or1l8 Itga3 Kcnip1 Galnt13 Dpf3 Tspan11 Chst8 Selenon Dusp5 Casq2 Ptpn13 Syne1 Appl2 Mtus1 Itgb1bp1 Cbln1 Prkg1 CLCA4 C1ORF21 Rab43 Cdc42ep4
Phc2 Slc41a3 Prex2 Rnh1 B3gnt5 Pcp2 Zic2 Coro2b Gipc2 Ptpn22 Lingo3 Boc Uap1l1 Slc35e4 Acot2 Aph1b Ano6 Arhgap31 Prpf38b Hcn4 Tmem47 Foxp4 Rab34 Mmp24 Gprc5c
Hepacam Frem1 Gjd4 Gpr55 Fem1c Grm1 Pkd2l2 Pogk Stk36 Ppp6r2 Ptprr S1pr1 Lgi4 Lhpp Plekhg2 Hk2 Timp4 Impdh1 Acsbg1 Tmem179b Tmem204 CCL3L3 Ints11 Efhb Kcna6
Als2 Sned1 Kcnn3 G6pdx Pcbp4 Mpzl1 Hbegf Mmp25 Pdcl Hunk Atp2a3 Steap1 Wfdc5 Gli1 ZNF780B Hipk2 Pappa2 Chml Specc1 Calhm2 Dnajc3 Tacr2 Astn2 Mybpc1 Ccdc28b
Smad5 Gria4 Homer3 Nat8b-ps Lgr4 A2m Ptprz1 Arhgef37 Tfcp2l1 Lfng Selenom Ablim1 Chn2 Kitl Fam117a Kcnc1 Rora Pals2 Sec31b Git2 Ptch1 Fnip2 Inpp5e Pdp2 Paqr6
Slc22a4

Down-regulated or lower (300):
Ankrd46, Mns1, Rimbp2, Vgf, Hectd2, Dhx30, Nudc, Dnajc8, Mybbp1a, Xpo7, Olfm2, Tro, Rps7, Mycbp2, N4bp2l1, Csnk1e, Rab27b, Rps15, Nrsn1, Cmas, Vill, Ascc2, Mc4r, Pak3, Arhgdig,
Cd1d1, Amotl1, Bag2, Ddhd1, N4bp2l2, Ube2v1, Cog2, Syn1, Pcdha7, Mllt11, Cdkn2c, Epm2aip1, Avpi1, Gramd1a, Rbm6, Cox7a2, Pcyox1, Lmna, Snapc1, Hsd17b13, Atp8b2, Tfcp2, Cspg5, Gmfb, Scarb2,
Rabepk, Eif3i, Pllp, Tsr2, Fbxo32, Evi2b, Syngr3, Nsfl1c, Pafah1b2, Terf1, Gabrb3, Adck1, Trex1, Vsnl1, Prickle2, Ppm1e, Ddi2, Adck5, Cyp51, Mrps5, Rps21, Klhl21, Ap2m1, KIAA1024L, Ndufb9,
Aplp1, Rpl23, Mest, Klhdc8a, Rps24, Begain, Erh, Exosc7, Ep400, Marcksl1, Fbxl2, Fdft1, Rpl8, Ralbp1, Tor1aip2, Tceal9, Rhob, Ntpcr, Arhgdia, Cdo1, Crtac1, Kcnt2, Tbc1d14, Hsp90ab1, Zdhhc20,
Mtif2, Abhd14b, Mapk9, Wdr47, Add1, Pdlim7, Chga, Rpl7a, Psma7, Nipal3, Carhsp1, Txndc5, Comt, C21ORF59, Exosc2, C10ORF35, Rps6ka4, Homer2, Tubb2a, Tuba1b, Kdm4b, Gga2, Phf12, Nsun2, Pcsk1n,
Rps25, Rbck1, Zfp410, Dus1l, Nxf1, Heatr1, Htr2a, Tceal6, Fam98c, Scoc, Drc3, Sumo1, Hirip3, Sart3, Uchl1, Hook2, Ppfia3, Amfr, Rpl27a, Nol6, Cd200, Eeig1, Ak5, Ankrd11, Ezh1,
Ddx39a, Fuca2, Ankrd10, Rps23, Slc25a11, Far1, Lrp3, Gabra3, Pld3, Slc1a1, Sgsm1, Sod1, Thap4, Arhgef1, Naca, Gng2, Myh11, Kifc1, Apc, Eipr1, G3bp2, Mmachc, Get3, Cox7a2l, Nfx1,
Pam, Insyn2a, Herc2, Pfdn2, Rpl35a, Dynll1, Necab2, Lime1, Slc25a12, Ylpm1, Aurka, Mtmr6, Gpc1, Agpat4, Arl5a, Nol3, Ap2s1, Tcea2, Erbb4, Nol12, Actl6b, Csnk1g2, Tor1aip1, Shoc2, Bin1,
Imp3, Resp18, Skp1, Ttc3, Macc1, Hk1, Fto, Cdh8, Lta4h, Pla2g6, Coro1c, KIAA0895, Arf5, Rsrc1, Anapc4, S100pbp, Lancl2, Clta, Gabrb1, Bscl2, Fdps, Sec61a2, Bend5, Fbxw2, Swi5,
Riok2, Flot2, Ctnnbip1, Ccdc136, Ssh3, Tsc22d1, Bcl2l2, Camta1, Rrp7a, Fam171b, Atl1, Btrc, Chrm3, Ywhab, Ssbp4, Zfp366, Rpl6, Pfn2, Asphd2, Stxbp6, Erlin1, Fscn1, Robo1, Ncs1, Fabp5,
Evl, Slc22a17, Atg4a, Myh4, Hdac3, Dnajc13, Hnrnpd, Cacna1h, Vps37c, Trpc4ap, Cstf2, Rpl5, Rgs4, Slc6a7, Tmem179, Stmn1, Ugp2, Ftsj3, Trappc6b, Rps28, Tbc1d10b, Smurf1, Arpc1a, Thoc3, F8,
Dbnl, Brd8, Aspdh, Rab9, Matk, Slc9a1, Prmt1, Enah, Prkar1b, Wdr1, Rexo2, Memo1, Myl6, Dnajc21, Tubg2, Ccdc81, Phka2, Cbr1, Ids, Ralyl, Dap3, Dusp26, Tsen34, Pip4k2a, Eid3
